Transport of connexons to the plasma membrane
Homo sapiens, Harmonizome dataset Reactome Pathways 2024

Link: https://reactome.org/PathwayBrowser/#/R-HSA-190872
Set type: pathway
Association: protein-pathway associations from curated pathways
Measurement: association by literature curation

Genes (20):
TUBB6, TUBA1A, TUBAL3, TUBB3, TUBB1, TUBB8, TUBB2B, TUBA3E, TUBB2A, TUBB4A, TUBA3C, TUBA8, TUBA1C, GJB2, TUBA4B, TUBA1B, TUBA4A, GJA1, TUBB8B, TUBB4B
